axial blood vessel
Danio rerio, FishEnrichr library Phenotype GeneRIF Predicted zscore

Set type: genes predicted for the term from their co-expression with genes already linked to it

Genes (66):
ackr3b, ajuba, amotl2a, aqp1a.1, arf1, boc, cdh2, cdkn1ca, cemip2, cnn2, col18a1a, creb3l2, cxcl12b, dcaf7, dla, dlc, dld, ednraa, epha4a, ephb4b, ewsr1a, fgfr1a, flt4, foxc1a, foxc1b,
frem1b, fzd2, fzd7a, gbx2, gpc4, hells, hey1, hey2, hoxc9a, hoxd4a, igf2bp1, jam3b, lamb1a, lfng, mdka, meis1b, meis3, meox1, msna, net1, neurog1, nog1, notch3, nrarpa, pard6gb,
pcdh18b, plod1a, rab11a, rpl36, ruvbl2, selenoh, serpinh1b, smad1, smo, stab2, top2a, tpm3, vangl2, wls, yap1, znf503
